H3K36me3_CD8 Memory Primary Cells
Homo sapiens, Harmonizome dataset Roadmap Epigenomics Histone Modification Site Profiles

Set type: histone modification site profile
Association: gene-histone modification site profile associations by modification of histone near gene in cell or tissue
Measurement: histone DNA-binding by ChIP-seq

Genes (157):
PMS2CL ZNF606 SNORD44 COQ8A UBL5 LOC100129931 LOC100505716 ZNF439 MIR3671 NCLN SNORD42A MIR101-1 ATP5F1E MAPK7 SNORD4A SPHK2 SNORD88B DISC2 LOC100506314 FLJ42393 PECAM1 IKZF5 RB1CC1 MIR1322 MIR628
SDHD SNORD11B TAS2R4 MIR15B TMEM218 EBLN2 EXOSC4 SNORA69 MIR4753 AURKAP1 CNOT2 MIR647 SNORD51 CHML SNORD50B SNORD88A LCOR SNORD93 FKSG29 LINC00102 SNORA27 SNORD97 SNX1 SNORD15B MIR877
AUP1 MIR4647 MIR4667 MIR4648 TMEM214 ARID4B GET4 TIMM8B MIR30C1 IMPDH2 MIR4723 ANKMY1 OCLM SNORA5A MUTYH MIR3130-2 MIR4709 RPS15A GHRLOS RABGAP1 R3HDM2 MIR4530 MIR4668 B9D1 TOE1
MIR641 MIR4517 SNORD79 ZNF829 MRPL24 B3GALT4 SNORA55 EDC4 GNRHR2 FDXACB1 LOC100129518 MIR4691 SNORA64 ANKRD36BP1 LOC100507564 METTL25 PEX11B CRIPAK STOML2 GVINP1 SNORD66 RSRP1 SNORA70 ZNF875 KTI12
UTP14C POLR2C PLA2G4B CYCSP52 SNORD116-15 SNORA41 MIR3130-1 SNORD38B MIR5047 TSSC4 MIRLET7F1 SNORA33 SMAD4 FAM24B-CUZD1 GPR174 SNORA70B MFSD8 CFAP68 PHLPP2 MIR32 SNORA65 SNORA57 CCDC138 TMEM35B RPL18
SNORD78 MIR1-2 SNORD31 MIR4698 SNORD22 FAM24B NBPF10 LOC399815 AGER SNORD30 PRO0611 CSKMT SNORD105B SNORD5 ZNF568 SNORA25 MIR4305 BTG2 MIR4742 SNORD29 SNORA53 ACADSB YPEL3 MIR4685 VCPKMT
ZNF609 MAGOH SNORD83A MIR128-1 SNORD116-12 SLC35E1 MIR627
